Disease: sitosterolemia 1
Species: Mus musculus
Database: Alliance of Genome Resources disease annotations
Description: A sitosterolemia that has material basis in homozygous or compound heterozygous mutation in the ABCG8 gene on chromosome 2p21.
Identifier: DOID:0070634
Synonyms: STSL1
Parent terms: is a sitosterolemia
Evidence codes: IEA electronic annotation

Associated genes (1):
- Abcg8 (ATP binding cassette subfamily G member 8): implicated via orthology, IEA based on ABCG8 (Hsa)
